regulation of localization
Homo sapiens, Harmonizome dataset GO Biological Process Annotations 2015

Any process that modulates the frequency, rate or extent of any process in which a cell, a substance, or a cellular entity is transported to, or maintained in, a specific location. (Gene Ontology, GO_0032879)

Link: http://amigo.geneontology.org/amigo/term/GO:0032879
Set type: biological process

Genes (1984):
ADIPOQ, PARK7, EGFL7, PICK1, PIK3CD, EDN3, SEMA6D, CYP4A11, AP2S1, FGR, KCNA7, IL33R, RFX6, ANK3, XBP1, NHERF1, ICAM1, CRTAM, PROM2, BID, ADRA2C, FLNA, CDC50A, MAPK8, MAPT,
SMAD4, AGT, PTPRM, HBEGF, PIM3, BCL2, RUFY1, ABCA12, ARG1, AAK1, CREB1, AMOTL1, SYT12, RHBDD3, MCOLN1, PPP3CC, PLXNA4, ACTN2, OPHN1, TLR9, TRIM32, KNG1, BCAR1, HOMER3, SCRT1,
PRTN3, SCN5A, SEPTIN2, PLK3, RAB3A, BTBD9, PTPN2, NKD1, PPFIA1, AHNAK, PTPRC, CPLX2, KCNH2, ANO9, FFAR4, HOXA7, RAB12, MS4A2, FGF1, BPIFA1, KCNJ10, BMF, BBS4, NCS1, ARHGEF16,
ERFE, SELENOS, AHI1, TONSL, CCKAR, YIPF5, SARAF, WAPL, CLIC3, C4BPA, SYT2, GLUD1, CBLL1, AKAP6, NOS3, HDAC8, SGIP1, USP17L2, C5AR2, CEP120, ADGRA2, ACVR1B, ATP8A2, S100A8, CD2AP,
TBC1D1, ERP29, SYT5, UQCC2, ITGA3, RACK1, MAPK3, MPP1, FUZ, CD40LG, NSMF, AXL, BMP5, PRKAR1B, PDGFRA, KCNJ15, OXTR, INPP5K, CADM1, IGF1R, ENPP1, TACR1, APC2, B4GALT1, ITPR3,
SEC24A, LRP1, TLR7, GSG1L, CACNA1C, MYBPC3, ZP4, DAG1, IL13, CDK6, HCN1, FOXP1, PRKACA, SCN9A, KCNK3, YRDC, PYCARD, PGAM4, BEST3, SP100, ZC3H3, STX10, CYP1B1, ANXA3, LPAR1,
STC1, LAMB1, MKKS, KCNE1, MET, TRAF6, EGF, IRS2, PTGS2, KMT2A, CAMK1, GLI3, PRKCB, SEMA4D, APEX1, HILPDA, ARHGDIA, SIRT4, OPRD1, RB1, COL3A1, RASL10B, KCNJ3, TRDN, CORIN,
AIF1, RAC1, AQP2, UBASH3B, RAB2B, HTR1A, BICD1, GCKR, RSAD2, MCHR1, NSD2, CDK5, MIF, HCN3, JPH3, SCN3A, CHRD, APOD, AVPR2, MAOB, STXBP6, PKDREJ, CDK1, FGF23, INHA,
SRGN, CARMIL2, CTNNA1, S100A14, CYLD, CD63, FLT1, BMP10, NOS1, LAMTOR1, PTPRU, ADAM10, PROX1, APOC3, RIPK3, NFKB1, ABHD2, FOXP3, SCFD1, CSK, TNFSF11, DDX4, RABGEF1, SCN2A, ILDR1,
NFKBIL1, HBP1, CACNG7, NEDD4, CLIC6, TACR2, SEC16B, ATAD1, EDN1, HTR1B, TCAF1, EPHA1, AZU1, JUP, GNA13, SYT8, ITGB1BP1, RET, IFI27, NOX1, GDI1, SNX17, HRG, JSRP1, NMB,
MTUS1, RASGRF1, STAM, CXCL13, SNCAIP, RTN2, HIF1A, RAB4A, P2RX2, NCBP2, TMEM59, DDI2, APPL1, ABCA1, NRXN1, C5, TLR6, KRIT1, STK24, NUP160, HYAL1, IL24, STX4, ALOX12, GAB2,
SCN8A, REST, ANKRD1, APOA2, MCC, BRSK2, PYDC1, NAPA, TWIST1, LAMP1, EMD, NEDD4L, CHD7, VTN, DNM1L, PAX6, HDAC6, GCG, ENSA, LPAR3, BTN2A2, RAB27A, MTNR1B, SREBF1, TGFB2,
C1QTNF12, RHOD, MUL1, GNA12, PRKACB, NOX4, CD27, PACSIN1, MAP3K1, INHBA, BCR, KCNK2, CYBA, AXIN1, GCC2, SYBU, HCK, GHSR, CLCN3, SEMA3F, FERRY3, TNF, PLB1, RANGAP1, SRC,
SYN1, ASIC2, TEK, STX7, ADAM8, MX2, TRIM40, IRF3, PLXNA2, C1QTNF2, NUP188, PLVAP, TFDP1, NKX6-1, OTUD7B, GIP, PDGFA, CEP290, KRT16, SCN4A, HRH3, MAPK7, EDAR, RAB11FIP1, SLC25A27,
SRPX2, ARAP3, AP1AR, HTT, CCR1, ENG, SCP2, RAE1, CELSR3, PKIG, SLC30A8, BMPR1A, CHIA, NCKAP1L, CARMIL1, MCU, UVRAG, STXBP4, FKBP1B, STK39, STX1A, SYTL1, TRAF2, SLC16A1, SLC25A23,
KCNH5, CACNG2, BAX, CCL11, PNPLA2, MDFIC, MYO1C, KCNK1, NR2E1, TREM2, AVP, DPP10, REEP6, MAGI2, P2RX1, MMP28, SNCG, CNIH3, C2CD4A, RAPGEF4, APOB, FGF4, NUP43, PPM1F, MIEF1,
CA2, SLAMF1, RRAS, SLC6A1, SMO, STXBP5, SCN1B, RAB3C, SYCP1, C4BPB, ANGPTL3, PASK, PLCB1, CDC50B, SIDT2, CXCL10, HTR2B, SIRT1, TNFRSF9, SPARC, GLRA1, CHRM3, ABHD5, SFRP4, TBCCD1,
COL1A1, UNC13B, PRKN, CHRNA6, GNAQ, PAX8, CELSR2, CHRNA4, CALHM1, LBP, MACF1, EMP2, PARP1, CXCL11, RPH3A, DRD1, WNK3, PML, LDLRAD4, PKN2, GPR173, ARPP19, CD40, RFFL, CATSPER1,
ANGPT2, CDKN1B, BCL2L11, DPH3, NRP1, KCNH8, GRIN1, CADPS2, PRKX, F2R, CXCR4, GRM7, MYO1F, PCK2, ATP1B2, CAMK1D, TEX15, C2CD2L, CCDC22, PDCD6, CACNB4, ACE, PID1, CDK5R2, TLR8,
RANGRF, SPATA13, CRIPT, INPP4B, GLRX, SYT6, UCN, PPARD, SPTBN4, SYT17, GPM6B, PRELID1, TOR1A, STMN1, NLGN2, PRKCD, TLR3, EFNA5, PFKM, RBCK1, RAB5B, CDK5RAP3, WAS, KCNE2, AP3D1,
IL6R, POM121, MMP10, IGBP1, SH3BGRL3, TBC1D5, HCN2, LRP5, DNAJC1, CACNA2D3, YWHAZ, APC, HOMER1, S100A9, RIGI, GALR1, CACNA1E, XPO4, ADAM17, PARP10, FTO, KCNIP3, SLC30A4, KCNA10, NF1,
KCNH7, ACHE, STAT3, CDK5R1, SNAI1, CSNK2B, WDPCP, NPY2R, PKD1, FOXC2, GSK3B, RAB5C, APOC1, TFAP2B, SERPINE1, KCNK9, ADGRG1, DLG1, GREM1, ITPR2, FER, TRIM28, NPFF, PCSK1, FITM2,
AZIN1, PTP4A1, RBM4, GPAM, NPPA, CYP4F2, ASTN2, PPM1A, PHPT1, ZP3, CEP43, SPX, TNFRSF14, NUP35, NR1H2, NMU, SPHK1, PLAU, HACE1, GLMN, HMGB1, DLG4, TRIAP1, TRPC6, MXI1,
KCNAB1, CCL21, WNT4, NETO2, ZPR1, NDRG4, CACNG3, CACNG5, PARD6B, ATP2B4, AAMP, TLR10, SHH, SNF8, PDX1, SLC51B, KCNG1, RHOG, PHLDA2, DKK1, INSL3, SNX12, ABCG5, TRIM16, HAS1,
TGFBR3, P2RX4, TMEM102, RPS6KB1, KCNC1, CPLX3, NKD2, SSTR5, TTC8, NLRP12, DOCK10, ARAP1, PKIA, PDCD10, HCRT, EHD1, CPLX1, BRAF, F7, MZB1, RAB15, VIP, STK10, SIN3A, NUP93,
TNNC1, NLGN1, TNFSF4, LGALS3, SORBS1, CTSS, PLA2G6, GPR68, HLA-E, PLCG1, CAPN10, TNFAIP6, PCLO, EDNRA, VCL, BMERB1, RAB3GAP1, NEK2, CD19, SCN2B, MMP9, RAB5A, STX1B, PDZK1, MEST,
SCN7A, DMTN, PPARGC1A, OGG1, KCNQ3, PLA2G7, RAB27B, NRP2, KCNG4, STX18, DAPK3, PODXL, ZNF580, RAC2, CX3CR1, IGSF8, DNAAF1, C1QBP, C2CD4B, FZD7, DRD4, SERP1, IL36RN, SYT16, SIX1,
KCNJ14, CACNA1D, VAMP2, C2CD5, ITGA5, MSN, APOA5, MYCBP2, PARD3, NGF, LEF1, RNF20, NUP155, PICALM, SASH1, LAMA1, PPIA, MMP14, ATP1A2, CCL24, GOLPH3L, MIEF2, JAM3, LRRTM2, TBC1D20,
STON2, SLIT1, PLA2G10, PBLD, FHL1, TNFRSF4, HOMER2, HDAC5, PPIF, GSN, GHRL, APOC4, UCP2, VPS37B, RHOA, ARRB1, KCNRG, PSMD9, ARHGAP4, SLC2A2, CRYAB, PRKCI, PCSK9, NGFR, CDC42,
CAPN3, GPLD1, AGTR2, SLC8B1, NFKBIA, P2RY1, SCRT2, THOC5, CACNB1, CACNG1, AKT2, SINHCAF, ARF1, RHBDF1, PTPRJ, SRGAP2C, GRM6, OAZ3, PPBP, KIAA0586, NALCN, PMAIP1, MERTK, FGF19, GCSAM,
BANK1, OSM, RAB10, WNT5A, CHGA, SLC18A2, CLIP3, ACTN4, PKP2, BST2, CORO1A, PEA15, GRIN3B, NODAL, ZSWIM6, PLN, ERO1A, GSK3A, SULF1, MFGE8, VIL1, GDF9, F2, THBS4, ADRA2A,
NEFH, ZP2, PPP2R5A, CASP1, KCNA3, BECN1, EDN2, FGF21, KCNN4, TLR2, KCNJ12, PTPRR, BEST1, SRF, KCNAB3, CDH13, TRPV6, LGR6, RASSF5, HDAC3, CASP8, SLC34A1, REPIN1, IBTK, ATP8A1,
FGF12, ETS1, TRIB1, LGI3, SYT1, B9D1, VPS4B, ABL2, DPYSL2, LAMA3, AHSG, PIK3C3, CRP, OPRK1, DOC2A, PRCP, FGF2, KCNJ11, KCNAB2, CACNA2D4, EGFR, RNF139, KISS1R, CNN2, CDKN1A,
CDCA5, G6PC2, SETD2, SLC30A2, NUDT4, ELP1, SRGAP3, AQP1, CXCL3, PDCD6IP, BMP8A, CD276, SLIT2, RAB4B, KCNK17, GNAI2, OSTN, COMT, SLC31A2, AAAS, MDM2, GNB5, CHP2, IFNG, TC2N,
FXYD1, BAG4, PRKD1, CDK16, FXYD2, NKX2-5, STIM1, PIK3R1, TGFBR2, UACA, SCN11A, GPC3, SYT4, GSTO1, DYRK2, PIN1, ZFYVE16, EPB41L5, NUP50, PRKAR1A, STING1, RIMS2, SRI, XCL1, ASPSCR1,
KCNK16, NPVF, HTR6, ANG, PTPN14, KCNIP2, RREB1, ARRB2, P2RX7, KCNK5, CAV1, KCNK6, WFS1, OXSR1, EFNA1, ATG7, ADA, NUMB, CRH, KCNJ9, ZIC1, HCAR2, ANGPT1, SLC30A1, UBR5,
APOH, LACRT, RAB33B, ATP1B1, COMMD1, MAPK14, CHRM1, KCNB2, PRNP, FGB, SEMG1, F10, CRHR1, ALOX15B, KRT20, IL18R1, NTN1, CRY1, CLEC6A, CRY2, SLC25A5, BIN1, PFN2, INS, PLXND1,
NPHS1, PLIN5, RETN, SLC9A1, CLIC1, PRKAA1, PIK3C2A, ADAM15, KHDRBS1, STAT5B, SREBF2, SSX2IP, CNST, VTCN1, HNRNPK, PACSIN3, IL12B, HNF4A, PDPK1, VPS41, TNFSF15, MBL2, PACSIN2, RASEF, RYR2,
UCN3, UFL1, WNT5B, DNAJC6, SCAMP5, CXCL8, CAMK2B, KCNV2, STXBP3, ERBB4, ABCC8, GNRH1, CHMP2A, KCNG2, SDC4, DNAJA1, PLXNA3, FAF1, C1QTNF3, TAX1BP3, ATG5, SEPTIN5, NPPB, CHRNB4, KCNMA1,
ROS1, RAB7A, GJA5, SORL1, CD47, SYK, SSC5D, CABP1, DAPK1, CAMK2A, CEP131, CGA, KCNS1, RASGRF2, KIF20B, CASK, SMURF2, IL18, PRDX1, KCNIP1, GOLPH3, C2, AR, NOS1AP, MMD,
KCNV1, SEC11C, KCNJ2, RAB8A, MAP2K5, ARSB, BDKRB1, BAMBI, KEL, TSC2, IL26, SNX33, SRCIN1, NF2, IL5, P2RX5, NPSR1, CDH3, NCOR1, POMC, BCL6, TPM1, DACT1, RAP1A, KCNE5,
PTPN3, BARD1, NUP107, SUPT6H, NDFIP1, KCNA1, ITGA2, ABCG1, TTYH1, NUP85, OGA, LRRK2, SERPINF1, WWP2, RAP1B, FITM1, RAF1, APOE, ATCAY, CIDEA, CPLX4, LGR4, PRKCA, NDFIP2, S100A1,
KCNK7, OR51E2, SFN, MYO6, CETP, STIM2, EDNRB, PLTP, TIRAP, PLXNB2, IFITM1, CALR, INSIG1, EPO, UTS2R, UTRN, KCNJ1, ALOX12B, ADORA2B, NRG1, NTRK3, CD58, INSR, OLFM4, TBC1D4,
CHERP, DYNLL2, OAZ2, BMPER, GRIK1, PRKCE, CCR7, TRPC3, FAM3D, YWHAB, PTPN1, SAR1A, NLRP2, STXBP5L, SLC2A1, RAB11A, GAS6, CATSPER2, BMP7, TFAP2A, CCL7, INHBB, NUP210, TRIM29, PRKAR2A,
CATSPER4, SPCS3, KLF4, TNFSF14, GPD1L, BAD, LAMA5, CCBE1, PKN1, GH1, SYNJ1, MARVELD3, FLCN, GLUL, ABI3, IFNAR1, STX8, TFF2, ERBB3, CNKSR3, PTPRK, ASPNAT, CD38, GCNT2, KCNS3,
ILK, MAPK8IP2, TRPC1, LCK, SNCA, CMKLR1, RUNX1, CCL25, NOTCH1, VPS35, KCNQ2, RALB, RYR1, KCND1, NUP133, FFAR3, RAP2A, SLC8A1, USP6, TLR5, MAP2K1, DPEP1, CREBL2, RAB25, P2RY12,
MTMR2, SH3TC2, CNR1, LPL, PRKAR2B, ITGAV, CNIH2, ARHGEF39, TRIP6, FLT4, CHP1, PCM1, IL1RAPL1, HAP1, IL1RN, RARRES2, FSHB, LRRC32, PCNT, CRIPTO, PDPN, SNAI2, REEP2, TMF1, ZNF268,
RAB40A, KCNA4, ELP3, NLRP6, CATSPER3, SNX4, OLFM1, CSF1, FAM110C, SFRP5, VAMP4, FXYD4, GTPBP4, NSF, RRAS2, SIK3, CAMK4, DLC1, SUMO1, ABR, GIPR, DMD, KCNJ13, SLC26A4, FKBP1A,
SPACA3, ACAA2, SYT9, P2RX3, XCR1, CRACR2B, KCNH6, ADAM9, P2RY6, CAMK2D, ATP4A, ADRA2B, FFAR1, CD34, PTPN6, MEF2C, CSF3, RAB23, KCNH3, PAEP, SIRT2, NUP214, ONECUT1, RAB11FIP5, SNAPIN,
IGF1, MEGF8, F2RL1, HGF, SCN1A, BMP6, SEC24B, RAB20, WNK2, TCAF2, RAP2C, DNAJC13, WNT3A, CACNA1H, SPCS2, FGF7, SPINT2, IL10, E2F1, EHD2, ABCA7, WWC1, ARHGEF7, FZD1, SDC1,
RAP2B, CLTC, CSF1R, PIK3CB, ITGA2B, CASQ1, SELP, TESC, RAPGEF3, SYNGR3, CAMK2G, AKAP5, GAB1, ANKRD27, NFKBIE, MARCKS, PLXNB3, SYT14, FFAR2, RSL1D1, SPAG9, VPS16, SST, CEMIP, PLA2R1,
RAB29, RHBDF2, DSCAM, CLEC9A, ABL1, GCK, ELP6, HDAC9, POFUT2, PDE3B, SEMA4A, TNFRSF1A, SHANK3, CCL2, CIB1, CCL3, SEMA3A, IQGAP1, VPS18, TUB, HAS2, TRAF7, CTTNBP2NL, CCL28, RER1,
ABCG8, SHANK1, SLC11A1, SFTPD, SCYL2, KCNH1, FIS1, CRACR2A, CRISP1, LATS1, TP53, SRGAP2, NR2F2, PTH, LRRC15, CACNA1A, ROBO4, RALA, NEUROD1, LITAF, RAB11FIP3, LYPLAL1, THRA, VAMP8, HGS,
PTEN, KCNU1, S1PR1, GAL, NOX5, ARHGAP5, KNSTRN, WNT7A, DACT3, PTGER4, F2RL3, SVBP, RPS19, LIPG, RAB37, LILRB1, LIF, TMBIM1, ADCYAP1, YWHAH, CAV3, ISL1, CACNG8, FLRT2, IL6,
LZTS2, FOXA2, PARL, NEXN, NOS2, SPINK1, SAA1, ATP1B3, RAB40B, NUP88, ABHD6, PPP3R1, WASHC1, CD81, AKAP9, CACNA1G, EPHA2, SH3GL2, NUP58, KCNA2, PDE8B, PTX3, LZTFL1, OXCT1, REEP1,
MYRIP, KIT, DRD3, NOG, BMPR2, CXCL6, APOC2, DLL4, IGFBP5, LDLRAP1, FES, PDGFRB, DHRS7C, DYNLL1, NUP205, TENM1, CASP5, GOPC, SLC26A6, CPT1A, MAVS, SERPINB3, MPV17L, S100A7, LYPLA1,
CCL20, PPARG, SLC30A3, ADRB2, FGF18, PDGFB, ADORA1, AIM2, CLEC4E, CD36, SNTA1, IL4R, DOC2B, GAS1, KCNJ8, IGFBP3, LYN, AZIN2, ATP5IF1, PRSS8, ZC3H12A, NLRP1, KCNK10, DTNBP1, NISCH,
NUP42, P3H1, HSPB1, CSN2, IWS1, ADIPOR2, CD2, PRKAG2, PADI2, MFF, TMEM37, RAB9A, SYT11, SOX4, TAC4, KCNIP4, LMBRD1, OSBPL11, DAB2IP, UNC5C, CDH1, MTOR, DDR2, TP53INP1, MSR1,
VASH1, CLIC2, DPYSL3, TLR1, CPB2, PKHD1, FXYD5, CAPN7, GLIPR2, IER3, SIX4, MYO18A, PPP3CB, NLGN3, HRC, CALY, NUP153, CA7, C3AR1, DMAP1, DOCK2, ZNF703, SLN, DIAPH1, CCR2,
RALGAPB, MYLK, ZNF205, PF4V1, ACVR1C, SYTL4, CTNNB1, YWHAG, PON1, GRB10, UHMK1, ULK4, SYTL5, CACNA2D1, BORA, TARDBP, ATP6AP1, OXT, RAPGEF2, JPH4, RNASE10, OPRM1, MLC1, CD274, RINT1,
PRKCZ, TGFB3, VTI1B, RCVRN, PLA2G1B, TBX5, G3BP2, ECM1, HIP1, CFTR, KCNQ5, CCL5, PLCG2, NUP62, MIEN1, CYBB, KCNH4, KCNA5, TPCN2, CLIC4, FYN, PPID, PER2, TAC1, STC2,
CXCL9, TSPO, SMAD7, STRAP, PTPRO, MAP2K2, GATA3, ABCA2, RBP4, CITED2, GRB7, KCNK15, SCAI, NTF3, GRK2, KCNK13, NPR1, ACVRL1, KCNMB4, TNK2, CLTRN, CACNB3, MMP3, BCL3, GPER1,
UTS2, SDCBP, ANKFY1, MAPK9, TRIM27, AHCYL1, EPHA5, SEH1L, PFKFB2, KCNN2, IL23A, ANK2, ACSL3, NTRK2, USE1, MAP2K6, ARHGDIG, SYTL2, RAB11B, SCN4B, NUP54, KCNE4, CARD8, TACSTD2, MYOC,
AMOT, RPH3AL, CD14, C1QTNF1, ACACB, TIMP1, ONECUT2, MED1, KCNJ6, ATP2B2, RSPO1, ITGB1, AP2M1, HDAC7, ADD1, NDEL1, XPO1, ANXA2, SCARB1, ALOX15, CHRNA3, TNFRSF21, TGFBR1, FCRL5, ROCK1,
RIMS3, PFKL, NMT1, PTPN23, SPINK13, CD300A, TPCN1, CCN1, NR1D1, KCNQ1, HYAL2, KCNC3, PRR5L, SPIDR, TACC3, CREB3, RIMS1, MMRN2, PRKD2, IRS1, CBL, ATP1A1, SOX9, FXYD7, TIE1,
ACSL6, TRIM9, TSG101, IKBKB, ANXA1, CACNA2D2, LAMA2, EDA, JAK2, FADD, KCNS2, PDCD5, ARFIP1, RAB8B, PITX2, STXBP1, TTLL6, PER1, CACNA1B, ICE1, NLRP3, ADCYAP1R1, AJUBA, FGF10, RGCC,
CACNG6, BCAS3, TNFRSF11A, STX3, GLP1R, UNC13D, STX6, ZNF384, RAB40C, CCL26, NUP37, RAB3B, SEMA5A, BMAL1, RACGAP1, SNX6, MAPK1, BET1L, IPO5, THY1, HADH, CASQ2, LAMA4, SFRP1, KCNA6,
ORAI1, VPS4A, GZMB, TSPAN1, FXYD3, IL1B, NOD2, MIB1, GDNF, FCN1, LRSAM1, PKDCC, WNT3, FGF16, SRGAP1, DACH1, MMD2, CACNA1S, NLRP10, YWHAE, OSBPL8, FGA, SCN3B, B3GAT3, PIK3R2,
GSTM2, JPH1, RABGAP1L, SGK2, HSPA5, SPAG5, CHMP6, SLC35F6, ECT2, RBPMS, RAB3D, MIA3, LEP, C3, ANP32B, WNK4, AP1G1, SFRP2, SUN2, DAB2, KANK1, IL1A, PLXNA1, SCN10A, CCSAP,
KCNJ16, ENPP2, NUP98, KIF14, PLET1, AVPR1A, RAB26, CXCL5, LMAN2, GRIK5, IL33, UCN2, RNF207, PFN1, KIF5B, SUFU, KPNA1, IL4, LEPROT, ALKBH7, PSMD10, SLC30A5, ARHGDIB, RFX3, WWTR1,
CAB39, RAB21, SGK1, TULP1, BAK1, CLIC5, AGTR1, CXCR3, CCNB1, GAPVD1, TRIM15, ADORA3, GHRHR, HRAS, NCKAP1, KCNG3, FCER1A, CLTCL1, P2RY2, YWHAQ, SSTR3, PRKACG, JPH2, MADCAM1, KCNJ4,
LMNA, BMP2, SERPINE2, RAB17, SEC11A, SPCS1, CFAP20, CACNA1I, MYADM, AKT1, LRAT, PPARA, SYNJ2BP, APOA1, MYO5A, HCN4, MYLK2, VEGFC, HVCN1, PANX1, ADARB1, HAX1, CXCR2, PPM1B, SNX3,
THBS1, ARL6IP5, JAG2, SCIN, KCNQ4, CACNG4, KCNJ5, SYNE2, F3, GHRH, BMP4, ANGPT4, EIF2AK3, CACNB2, SMAP1, RELN, KCNK12, VPS28, SHTN1, VEGFD, SELE, WASL, RUBCN, CLOCK, PPP1R12A,
VAMP3, CXCL2, PPP3CA, HMOX1, SYT3, IL2, RCC2, FCER1G, PXK, ATXN2, CRHBP, SYT7, KCNE3, GDF2, RIPK1, VAMP7, NDUFAF2, ROR2, SERPINA10, CNTN1, MBTPS1, RAB40AL, FBXW11, CCR5, RHOQ,
TRPM5, GSX2, KCNB1, CLEC5A, DPP6, CTSH, IL11, HTR2C, GNAO1, GALR2, AACS, KDR, SYTL3, SERGEF, BCL2L1, KCNF1, SCG5, RANBP2, MTCL1, RAMP3, PTK2, DNAJC27, CRBN, ATF4, VEGFA,
CXCL12, SNAP91, SLC25A6, NR1H3, MIDN, PPT1, PDE4B, SLC25A4, MAD1L1, CCL19, EVL, KCND3, EHD4, CXCL16, CPLANE2, PKD2, CCDC40, MAP1B, PTK2B, GJA1, SLC1A2, PODN, NR0B2, RAB14, HK2,
CD74, DDIT3, NKX3-1, CARTPT, DRD2, LCP1, SYT10, SYT13, PDE2A, SOX14, FBXW7, TXN, ITGB3, TLR4, GATA4, UNC119, ADRB1, KCND2, MINK1, SMAD3, NKX2-1, RBM22, GFAP, FOXF1, IFNA2,
SNAP25, PTPN11, TRH, MCAM, MDFI, PF4, HTR2A, STOM, ANXA4, RNF41, ITPR1, ARF6, CXCL1, KCNC2, TCF7L2, COL18A1, GBF1, AXIN2, PINK1, BBS2, WNT11, TRPV2, PDE4D, DISP3, LRRTM1,
FNDC1, ITLN1, ELP5, OAZ1, CACNA1F, TRPV3, FGF14, ACTN1, JAG1, PTPRG, UNC5D, TPR, ROCK2, NPY5R, NOL3, TRIB3, BLK, FGG, PTCH1, STXBP2, GATA2, TGFB1, UNC13A, HSP90AB1, TRAT1,
HMGCR, RIMS4, CHRNB2, SOX11, FAM89B, MVB12A, TBC1D10C, KCNK4, KCNC4
